GO term: 5'-tyrosyl-DNA phosphodiesterase activity
Species: Homo sapiens
Database: Gene Ontology annotations
Description: Catalysis of the hydrolysis of 5'-phosphotyrosyl groups formed as covalent intermediates (in DNA backbone breakage) between DNA topoisomerase II and DNA.
Identifier: GO:0070260
Parent terms: is a tyrosyl-DNA phosphodiesterase activity
Aspect: molecular function
Evidence codes: IBA biological aspect of ancestor; IDA direct assay; IMP mutant phenotype

Genes annotated directly (1):
- TDP2 (tyrosyl-DNA phosphodiesterase 2): enables, IDA PMID:19794497; IMP PMID:21030584; IDA PMID:22405347; IDA PMID:22822062; 1 more
